prostatic bud formation
Mus musculus, miEAA, miRPathDB GO Biological process mature

microRNAs (2):
- mmu-miR-503-5p
- mmu-miR-664-3p
